# phosphatase binding

Organism: Bos taurus
Source: Gene Ontology annotations
Aspect: molecular function
Evidence codes: IBA biological aspect of ancestor; IEA electronic annotation; IPI physical interaction; ISS sequence or structural similarity

Binding to a phosphatase.

Genes annotated directly (7):
- CHCHD3 (coiled-coil-helix-coiled-coil-helix domain containing 3): enables, ISS
- PPP1R27 (protein phosphatase 1 regulatory subunit 27): enables, IBA
- PPP3R1 (protein phosphatase 3 regulatory subunit B, alpha): enables, IPI with PPP3CA PMID:1715244; IBA
- PPP3R2 (protein phosphatase 3 regulatory subunit B, beta): enables, IBA
- SAXO4 (stabilizer of axonemal microtubules 4): enables, IBA; IEA; ISS
- SFI1 (SFI1 centrin binding protein): enables, IBA; IEA
- TRPC4AP (transient receptor potential cation channel subfamily C member 4 associated protein): enables, IBA; IEA

Genes annotated directly: enables, IEA (27):
PPP1R35, MAST2, SH3YL1, RCAN3, NHERF1, SH2D4A, CRY1, FCRL3, NHERF2, WNK1, SPRED1, ELL, CNST, CRY2, TSC2, SMAD3, PPP1R36, SPTBN4, MAPK3, SMAD2, SEH1L, FCRL6, PPP1R18, MAGI2, TERF2IP,
TPRN, SYK

Further genes annotated to more specific terms (80):
ADISSP AKAP5 AMBRA1 ANAPC4 ANAPC5 ANAPC7 ANK1 ANKLE2 ARPP19 ATP2B4 CADM4 CDH5 CLEC12B CSF1R CTNNB1 CTTNBP2NL DYNLT4 EGFR EIF2AK3 ENSA FBXL2 FER FOXO1 GNA12 GRB2
GTF2F1 HMCN2 HSP90B1 IQGAP1 ITGA1 JAK3 JUP KCNN4 KCNQ1 KIFAP3 LCK LOC521746 MARK3 MASTL MET MTMR3 MTMR4 MTMR9 MVP NEK2 NFATC1 PDLIM4 PHACTR4 PIK3R2 PPME1
PPP1R10 PPP1R15A PPP1R15B PPP1R3A PPP1R3B PPP1R3C PPP1R3F PPP1R3G PPP3CB PPP6R2 PPP6R3 PTPRT ROS1 SHOC2 SKAP1 SLC9A1 SMG5 SOD1 STAT3 STAT6 STRN STRN3 STRN4 STX17 STYXL1
TBK1 TRAF2 VCP VRK3 YWHAZ

Identifier: GO:0019902
Parent terms: is a enzyme binding
Child terms with annotated genes: protein phosphatase binding (82)
